Organism: Homo sapiens
Source: RegNetwork

Targets (2):
SYTL4 MITF

Regulator: ONECUT2 (one cut homeobox 2)
